hsa-miR-4674
Homo sapiens, Enrichr library miRTarBase 2017

Set type: experimentally supported targets of a microRNA
Resource: http://mirtarbase.mbc.nctu.edu.tw/

Genes (54):
- ADK (adenosine kinase)
- AOC1 (amine oxidase copper containing 1)
- ARHGDIA (Rho GDP dissociation inhibitor alpha)
- B4GALT7 (beta-1,4-galactosyltransferase 7)
- BAP1 (BRCA1 associated deubiquitinase 1)
- BDP1 (BDP1 general transcription factor IIIB subunit)
- CC2D1B (coiled-coil and C2 domain containing 1B)
- CHST3 (carbohydrate sulfotransferase 3)
- DRAXIN (dorsal inhibitory axon guidance protein)
- EDARADD (EDAR associated via death domain)
- EIF5AL1 (eukaryotic translation initiation factor 5A like 1)
- EREG (epiregulin)
- EXOSC2 (exosome component 2)
- F2 (coagulation factor II, thrombin)
- FDX1 (ferredoxin 1)
- G3BP1 (G3BP stress granule assembly factor 1)
- GDE1 (glycerophosphodiester phosphodiesterase 1)
- GPX1 (glutathione peroxidase 1)
- H1-4 (H1.4 linker histone, cluster member)
- HIP1 (huntingtin interacting protein 1)
- ID4 (inhibitor of DNA binding 4)
- IFT38 (intraflagellar transport 38)
- INAFM1 (InaF motif containing 1)
- IPCEF1 (interaction protein for cytohesin exchange factors 1)
- ITPKB (inositol-trisphosphate 3-kinase B)
- LAX1 (lymphocyte transmembrane adaptor 1)
- LMNB2 (lamin B2)
- MEN1 (menin 1)
- METTL27 (methyltransferase like 27)
- MGST3 (microsomal glutathione S-transferase 3)
- NPTX1 (neuronal pentraxin 1)
- NTMT1 (N-terminal Xaa-Pro-Lys N-methyltransferase 1)
- PHAX (phosphorylated adaptor for RNA export)
- PLIN5 (perilipin 5)
- PNRC2 (proline rich nuclear receptor coactivator 2)
- PPM1N (protein phosphatase, Mg2+/Mn2+ dependent 1N (putative))
- PRKAR2A (protein kinase cAMP-dependent type II regulatory subunit alpha)
- PRPSAP1 (phosphoribosyl pyrophosphate synthetase associated protein 1)
- RIPOR2 (RHO family interacting cell polarization regulator 2)
- RUSC2 (RUN and SH3 domain containing 2)
- SBNO1 (strawberry notch homolog 1)
- SETD5 (SET domain containing 5)
- SLC6A8 (solute carrier family 6 member 8)
- SNCG (synuclein gamma)
- SPA17 (sperm autoantigenic protein 17)
- SRSF9 (serine and arginine rich splicing factor 9)
- TIMM8A (translocase of inner mitochondrial membrane 8A)
- TMEM120B (transmembrane protein 120B)
- TRIM44 (TRIM family member 44)
- TUBB2A (tubulin beta 2A class IIa)
- UBE2D2 (ubiquitin conjugating enzyme E2 D2)
- ZMAT1 (zinc finger matrin-type 1)
- ZNF785 (zinc finger protein 785)
- ZNF875 (zinc finger protein 875)
